Organism: Homo sapiens
Source: ChEA3 tissue library, all tissues
Content: genes co-expressed with the factor in samples of this tissue

Co-expressed genes (300):
NFIX, ATN1, NCOR2, TNS2, LTBP3, SYNPO, KIF1C, MYO1C, MAP4, TNS1, TOM1L2, ARHGEF17, CIC, PKD1, SMTN, ZBTB47, SKI, EHD2, PHLDB1, ZBTB4, SORBS3, MTCL2, LAMB2, ZBTB7A, HSPB6,
TNRC18, COL16A1, CSRP1, PIP5K1C, MAP3K6, PRKACA, ZCCHC24, GPC1, CNOT12, ZC3H7B, KANK2, CAMTA2, SCAF1, NFE2L1, RAI1, SH3GLB2, CDC42BPB, PTPN23, WIZ, SH3PXD2A, RAB11FIP5, EVC, ADGRA2, LRP1, TMEM184B,
BGN, ACTN4, CBX7, PDGFRB, KMT2D, MXRA8, TPCN1, ZNF865, NHERF2, TAOK2, NDST1, PRR12, PLXNB2, CDC42EP1, CEP170B, LTBP4, INTS1, NUMA1, PPP1R12C, LZTS2, MINK1, SLC12A4, RP11-958N24.1, ARHGAP35, DAB2IP,
MAPK8IP3, LMNA, MPRIP, EPN1, INPPL1, SSC5D, PNPLA7, MLLT1, ZDHHC8, BCL9L, GAS2L1, ZNF358, H6PD, DVL1, MTSS2, PKD1P1, MEF2D, INF2, ZMIZ2, DVL3, RP11-1212A22.1, FGFRL1, TSC2, LIMS2, RIPOR1,
CAPNS1, TLE2, CENPB, TIMP2, SRCAP, BCAR1, AKT1S1, SAMD4B, ANKRD52, MAVS, COL6A1, ATP2A2, AEBP1, EPAS1, TRIM8, ACAP3, CLUH, FLCN, COL6A2, BTBD2, NR1D1, SPEG, AGPAT3, CD151, MYO18A,
TNXB, CTIF, SIN3B, SLC2A4RG, MEGF8, SYDE1, ZSWIM8, NACC2, ERF, HDLBP, SLC41A1, PLXNB3, PACSIN3, MLLT6, HSF4, CYB5R3, SELENON, CUEDC1, SNED1, MYLK, CD81, FYCO1, MAPKBP1, PRRC2A, AP3D1,
EFEMP2, GAS6, EMILIN1, ECHDC2, GNA11, VWA1, OGDH, KLF9, TBC1D9B, C1R, TLE5, TESK1, SYNM, MAST2, ZHX3, CASKIN2, NIBAN2, MRC2, VASN, MAFK, SHISA4, MYL9, PLEKHM2, MIB2, MLXIP,
LTBP2, PPARD, SNX33, NUCB1, CREB3L1, ERGIC1, SETD7, TSPAN9, TPM2, TMEM259, SEC16A, PIEZO1, RRBP1, CAVIN1, MXD4, NBL1, SPATA20, TNK2, PACS2, AHDC1, RERE, LENG8, WDTC1, SCRIB, C1QTNF1,
PCNX3, AKT1, SRRM2, CLPTM1, RAD23A, ANAPC2, SYMPK, ABL1, PTPA, BCL2L2, TEF, SLC38A10, RAPGEF3, SCARA3, JCAD, IGFBP4, PARVA, CFAP251, FOXP4, HIPK2, PNPLA2, GRINA, PRRX1, ANGPTL2, SBF1,
CCDC9B, MGRN1, SLC25A23, SGSM2, MFN2, LYNX1, RHBDF1, GLIS2, CICP14, TTL, PROB1, CORO6, ARHGEF10, FXYD1, SCAMP4, ANKH, ADAM15, SLC4A2, ACTN1, ARHGEF37, SNTA1, CRAT, CHPF, ABCA2, RUSF1,
KLC2, MYH9, SNRNP70, MT-ND6, GBF1, RHOB, BOK, THRA, AC008686.1, REXO1, SLC9A1, RAB5B, ACADVL, RXRA, FEM1A, MAP7D1, SREBF1, ITGA7, TRIM56, SDF4, AC255361.1, LRP3, SOD3, PCOLCE, PDXK,
RPS6KA2, SCARF2, EIF4G1, RRAS, DAPK3, NDRG2, ZFAND3, FBRS, GCM1, ULK1, DNAJB2, PTMS, ARHGAP23, CRTAP, DOCK6, HSPB1, SLC39A13, CD248, PLEKHA4, SUPT6H, KIF13A, MROH1, TFE3, MICAL3, NPIPA1

Transcription factor: NFIC (nuclear factor I C)
